ribonucleoside-diphosphate reductase activity, thioredoxin disulfide as acceptor (GO:0004748)
Mus musculus, miEAA, GO Annotations indirect mature

microRNAs (1):
- mmu-miR-741-3p
